Organism: Danio rerio
Source: FishEnrichr library GO Biological Process 2018
Set type: genes annotated to a Gene Ontology biological process

Genes (38):
aasdh, aclya, aclyb, acot11a, acot11b, acot12, acot16, acot17, acot18, acot19, acot20, acot21, acot22, acot7, acot8, acox1, acsm3, aldh5a1, cbr4, cpt1a2b, cpt1aa, cpt1ab, cpt1b, fa2h, gnpat,
gpam, gpat2, hao2, LOC101884755, lpin1a, mecr, pparaa, pparab, pparda, ppardb, pparg, si:ch73-21k16, zgc:123305

Gene list: fatty acid metabolic process (GO:0006631)
